Transcription factor: ZNF57 (zinc finger protein 57)
Species: Homo sapiens
Database: ChEA3 tissue library, lung
Content: genes co-expressed with the factor in samples of this tissue

Co-expressed genes (300):
KRT18P34, RP11-275F13.3, RP11-407P15.1, CTD-2547E10.6, RAB40AL, CTD-2666L21.1, FAM86HP, RPL7AP3, HNRNPA1P45, HMGN2P21, RP11-52B19.1, RP11-290D2.5, UBE2V2P1, RP11-388M20.7, RP11-366M4.17, MIPEPP3, SLC25A51P2, MFAP1P1, RPS3AP30, RP11-328C8.2, GLUD1P3, NXF4, LSM6P2, CLRN1, HSPD1P16,
MYO1H, RP11-214K3.25, AC009474.2, TIMM8A, KRT18P67, UBE2L4, CTB-79E8.3, SUGT1P3, RP11-423E7.1, CLCNKB, IGSF5, SYNJ2BP-COX16, EEF1E1-BLOC1S5, FANCB, RP11-618P13.1, RIOX1, FCRLB, ATP5PBP1, AC092835.2, NCOR1P1, ITIH1, AC068522.4, CXorf58, RPL36AP43, TPBGL,
RP11-883G10.1, KRT18P28, MNAT1, BTNL10P, AP000866.1, PYY2, RPP38, KCNJ10, ZNF823, ZNF133, STRIP1, RP11-80H5.5, RAB40A, SPATA3, RP11-236F9.2, CYP4F25P, BMS1P4, ATP5PDP2, EIF1P2, PIGHP1, RP11-114H24.4, VMA12, YTHDF3, RP1-130L23.1, NOL12,
ZNF501, UCHL3, HMGB3P6, EEF2KMT, ERCC8, RP4-614O4.11, PRIM2, ENO4, ULK4P3, RP11-81A22.5, RP11-27I1.4, FAM86FP, RP11-145E5.5, SLC25A18, WDR77, FUT4, ZBTB45P1, CH17-13I23.3, RP11-1305N21.3, SHQ1, HNRNPA1P62, SRP54-AS1, ADAM21, ULK4P2, RP11-106M3.2,
RP11-795F19.5, AC105052.1, WASHC2FP, RP11-77K12.5, KRT8P47, RP11-96L14.7, RP11-392E22.5, C18ORF21, RP1-172H20.4, CENPS-CORT, CH17-385C13.2, ZNF593, CTD-2313N18.7, TUBA1B, COX7BP2, MRPL35P3, RP11-690I21.3, PDZK1P1, BMS1P7, RP11-644F5.15, OR5BA1P, RHOXF1P1, SLC25A51, RP11-15B24.3, RP1-186E20.1,
CTD-2116N17.1, MRPL35, CTD-2285G11.1, ZNF77, HMGN2P38, RP11-586K12.13, FAM25A, DEFB109B, RP11-303G3.6, ULK4P1, RP11-84A14.6, CLDN34, RP11-727A23.8, LGALS9DP, GPR79P, RP11-741G21.1, LGALS17A, RP11-402G3.5, OR6U2P, CYP4A26P, ABHD11, RP11-131M6.1, PTP4A1P6, CCL27, XX-FW81066F1.2,
RP11-672F9.1, FAM25BP, RP13-228J13.10, NIPA2P1, CTC-312O10.2, ALKBH6, RP13-210D15.4, TRIM26BP, AC090774.2, NDUFC2-KCTD14, OR5E1P, OR7E101P, AC131097.4, RP11-360D2.1, BCRP1, RP3-511B24.5, LINC00674, AC073464.7, RPS10P14, RP11-481L19.3, ORC5, OR2A42, FXYD6-FXYD2, PFN1P4, FAM74A3,
RP11-481L19.2, HCG22, AC007272.3, OR52H2P, IFITM4P, RP11-508N22.9, GS1-124K5.8, MTLN, MED28P8, RP11-613H2.1, SMIM26, GCSHP5, MT1DP, RP11-403I13.4, GRIFIN, OR5BK1P, OR8T1P, SMURF2P1, RP11-403I13.9, SIGLEC22P, GPAA1P1, OR2A1, SPINK7, RP11-477J21.2, ENPP7P4,
CCDC196, RP11-343C2.9, BMS1P21, CTC-250P20.2, AC055876.1, REG3G, ENPP7P5, RP11-752G15.4, RP5-937E21.8, RP11-123K3.4, AC005779.2, OR10AB1P, RP11-605P22.1, CDRT15, AL450992.6, RP11-402G3.3, TSTD3P, AC073465.1, RP11-274B21.13, RP11-346J10.2, RPL23AP34, RP11-77K12.1, RP13-210D15.9, CDC42P3, AGAP13P,
AQP2, OR52V1P, OR5BT1P, ENPP7P7, FAM238A, AC004381.8, PGBD4P3, BP-2171C21.2, IQCC, RP11-113C12.4, RP11-100G15.12, BMS1P3, RP11-192N10.2, ETDB, AC243587.1, HMGN2P5, MBLAC1, ZNF550, AC093063.2, AC018804.6, OOSP1, RP13-644M16.4, LY6L, MATN1, KRT18P60,
PPP1R2P4, RP11-645C24.4, SNRPD2P1, AC010642.2, DPPA2P4, AP000361.2, RP11-848G14.2, TEN1, ACSM5P1, AC007283.4, LSM5, RP11-23J9.7, RP11-551L14.8, RPL23AP51, INHCAP, ZNRF2P2, RP11-1281K21.2, C14orf180, CHST4, RP11-166N6.3, TSSK2, RP11-506K19.1, RP4-665N4.4, OR6E1P, RP11-697N18.3,
VENTXP6, TDH, NUP210P3, TOMM5, RP11-343C2.7, RP11-505K9.4, AC025263.3, AC010547.9, F12, AC006994.1, LAP3, TUBA3E, RP11-382B18.5, AC073135.8, CICP6, RP11-368M16.7, TTC36, CSPG4P5, VPS11, SPATA20P1, AC005041.11, EIF4A1P5, PES1P2, GOLGA8M, CH17-53B9.2
